# molybdopterin cofactor metabolic process

Organism: Homo sapiens
Source: Harmonizome dataset GO Biological Process Annotations 2015
Set type: biological process

The chemical reactions and pathways involving the molybdopterin cofactor (Moco), essential for the catalytic activity of some enzymes, e.g. sulfite oxidase, xanthine dehydrogenase, and aldehyde oxidase. The cofactor consists of a mononuclear molybdenum (Mo-molybdopterin) or tungsten ion (W-molybdopterin) coordinated by one or two molybdopterin ligands. (Gene Ontology, GO_0043545)

Genes (7):
MOCOS, MOCS1, GPHN, MOCS3, NFS1, MOCS2, FLAD1

Link: http://amigo.geneontology.org/amigo/term/GO:0043545
